Organism: Homo sapiens
Source: Harmonizome dataset CCLE Cell Line Gene Mutation Profiles
Set type: cell line
Association: gene-cell line associations by mutation of gene in cell line
Measurement: gene mutation by hybrid capture sequencing

Genes (80):
ADGRG4, STRN4, KSR1, DACH1, NF2, MYLK, CHRNA5, PIK3R1, FMN2, HSP90B1, HIF1A, CDK11B, CHIC2, PDE4DIP, NR1H2, TP63, FLI1, TSSK3, TBX18, MAP3K5, ILK, MAP2K5, CLTCL1, OBSCN, ECM1,
PRKDC, TMEM123, HDLBP, ARHGEF7, CTBP2, ITPR2, TPM3, FN1, EP300, SULF2, EDN1, CREB3L2, MAP3K14, HNF1A, ASPH, CACNB2, SETDB1, SMARCA4, GRIA3, FOXP1, PAX3, CDK13, INHBA, BCR, SCRIB,
ITGB1, PIK3C2G, AURKC, RARB, NPR1, STK31, RSKR, TNIK, LATS2, ALPK1, ADK, BMPR1A, RXRA, CLK1, RAD50, HEPH, ADAM28, RECQL4, TRPS1, NCAM1, TTN, NEK3, GUCY2C, ITGA7, MN1,
VEGFC, DYRK1A, RPS6KL1, CEP43, BMP4

Gene list: ACCMESO1
A immortal human cell line cell that has the characteristics: Human malignant pleural mesothelioma cell line. (Cell Line Ontology, CLO_0050082)
